# PMC6838686 F2

Organism: Homo sapiens
Source: Enrichr library PFOCR Pathways 2023
Set type: genes read from a pathway figure of a published paper
Resource: https://pfocr.wikipathways.org/

Genes (12):
APOE BDNF CCR2 CHAT GSK3B IFNG IL18 IL6 NGF PC PCX PEMT

Study: PMC6838686
